microRNA set: Tnfrsf12a
Species: Mus musculus
Database: miEAA, NPInter mature

microRNAs (16):
mmu-miR-125b-2-3p mmu-miR-17-3p mmu-miR-193a-3p mmu-miR-199a-3p mmu-miR-199b-3p mmu-miR-19a-3p mmu-miR-19b-3p mmu-miR-20b-3p mmu-miR-3072-3p mmu-miR-346-5p mmu-miR-491-5p mmu-miR-592-5p mmu-miR-666-3p mmu-miR-669a-5p mmu-miR-669l-5p mmu-miR-744-3p
